Organism: Homo sapiens
Source: Harmonizome dataset HPO Gene-Disease Associations
Set type: phenotype
Association: gene-phenotype associations by mapping disease genes to disease phenotypes
Measurement: association by data aggregation

Genes (3):
- CRELD1 (CRELD disulfide isomerase 1)
- STRA6 (signaling receptor and transporter of retinol STRA6)
- TBX1 (T-box transcription factor 1)

Gene list: right aortic arch with mirror image branching
The aortic arch crosses the right mainstem bronchus and not the left mainstem bronchus, but does not result in the creation of a vascular ring. The first branch is the left brachiocephalic artery which divides into the left carotid artery and left subclavian artery, the second branch is the right carotid artery, the third branch is the right subclavian artery. (Human Phenotype Ontology, HP_0002627)
Link: http://compbio.charite.de/hpoweb/showterm?id=HP:0002627
